Organism: Mus musculus
Source: Enrichr library MGI Mammalian Phenotype 2017
Set type: genes associated with a phenotype

Genes (314):
Abca14, Acacb, Acsf2, Adamts1, Adcy3, Adgrf5, Adipor1, Adpgk, Aebp1, Afap1l2, Agpat2, Agrp, Agt, Ahcyl1, Ahnak, Akap9, Akt1, Aldob, Alg10, Alpl, Amacr, Amer1, Angptl2, Angptl4, Ap1s2,
Ap4e1, Aplp2, Arpc2, Arrb1, Arrb2, Aspa, Atn1, Atp5if1, Atp6v0a1, Atp8b2, Atrn, Baz1a, Bckdk, Bhlhe40, Bhmt, Bmal1, Bscl2, Bub1b, Bzw2, C3, C6ORF15, Camkk2, Cav1, Cbl, Ccny,
Cd14, Cd84, Cenph, Cers6, Chad, Chd2, Chd7, Chn1, Cideb, Cidec, Cisd2, Cldn19, Cln6, Cmtm5, Cnr1, Col1a1, Col1a2, Col4a5, Commd9, Cp, Cpap, Crhr2, Scp2, Ctsk, Cux1,
Cyb5d1, Cyb5r4, Cyba, Cyp11b1, Cyp20a1, Cyp27b1, CYP4F12, Cyp7b1, D630045J12Rik, Dbn1, Dlg3, Dll1, Dnase1l2, Dsg1a, Dsg3, Dusp1, Dync1i2, E2f1, Efemp1, Ehmt1, Eif4ebp1, Eif4h, Eif6, Elmod1, Elof1,
Enam, Enc1, Entpd6, Epdr1, Ercc2, Esco1, Esyt3, Far2, Fech, Foxj3, Foxo3, Fto, G0s2, Gamt, Gart, Gatm, Gcgr, Gfpt2, Ghsr, Gimap6, Glp1r, Gnas, Gpat3, Gpr22, Greb1,
Grm5, Gsk3a, Gtf2ird1, H1f10, Hadh, Hexb, Hip1r, Hook3, Hrh1, Hspa5, Htr1b, Htr6, Hyal4, Ide, Il12rb1, Insr, Irs1, Itch, Izumo1r, Kazn, Klf15, Klf3, Kmt2e, Kmt5b, Ldha,
Leprot, Lgi1, Lgmn, Lin28a, Lmna, Lpin2, Lrig1, Ltbp1, Map2k2, Mapk8, Mark3, Mast2, Mc2r, Mchr1, Mcm2, Mfsd2a, Mindy1, Mstn, Mag, Mturn, Myh1, Natd1, Ncald, Ncoa3, Ncor1,
Neb, Ngfr, Nox3, Nptn, Npy6r, Nr1d1, Nr1h4, Nr2e1, Nsun2, Nts, Ogdh, Opa1, Opa3, Ostm1, P3h1, Pard6a, Pbx3, Pcdh18, Pex3, Pfas, Pfn1, Phex, Phf2, Phf20, Phip,
Pik3c2a, Pip4k2b, Pitx3, Pkp4, Plau, Plin1, Plin2, Polg, Postn, Pparg, Prdm10, Prdm4, Prep, Prkab1, Prkce, Psip1, Pgf, Pthlh, Ptms, Ptpn11, Ptpn2, Pyy, Rab6b, Rad18, Rad23b,
Rapgef3, Rasgrf1, Rbm38, Retreg3, Rgs5, Rhobtb3, Rimklb, Rln3, Rnf10, Ror2, Rrm2b, Rsf1, Rspo1, Runx3, Ryr1, Samd4, Sec23a, Sec24a, Sec61a1, Sema3f, Serpinb5, Setd1a, Setd2, Sfrp1, Sgms1,
Sh3gl2, Sik1, Sirt6, Slc12a2, Slc13a5, Slc1a1, Slc20a2, Slc25a21, Slc25a25, Slc25a30, Slc29a1, Slc2a4, Slc38a10, Slc39a14, Slc3a1, Slc44a1, Slc46a1, Slc5a2, Slc6a19, Slc9a3, Slurp1, Smc3, Smc6, Snord116, Socs3,
Sod2, Xdh, Sox18, Sox8, Sox9, Sptb, Sra1, Ssbp2, St18, Stag1, Stat5b, Stx16, Stx3, Supt7l, Svep1, Tbc1d1, Tcf7l2, Tead1, Tgfb1, Thsd1, Timm50, Tmem79, Tmprss15, Trafd1, Trim29,
Trim66, Ttc28, Tuft1, Twist2, Ubr1, Ufl1, Umod, Ush1c, Usp33, Vipr2, Whrn, Zfand5, Zmynd8, Zzef1

Set: MP:0010025 decreased total body fat amount
